# T61-Colon Male 2W

Organism: Rattus norvegicus
Source: Enrichr library MoTrPAC 2023
Set type: genes responding to endurance training in rat tissues
Resource: https://motrpac-data.org/

Up-regulated or higher (7):
AABR07051716.1 Akr1b10 Alpi Katnal1 Rpl39l1 Smarcb1 Syne4
